Organism: Homo sapiens
Source: Harmonizome dataset DisGeNET Gene-Disease Associations
Set type: disease
Association: gene-disease associations curated from genetic association studies
Measurement: genetic association by data aggregation from genome-wide association and other genetic association studies

Genes (180):
ACAT1, ACE, ACHE, ACY1, ADAM17, ADIPOQ, AHNAK, AKAP13, ALAD, ALDH1A1, ALK, ALOX12B, ALOX5, ANPEP, ANXA4, AP5M1, APAF1, APRT, ASB15, BAP1, BCHE, BIRC5, BIRC7, BSND, BTG3,
CAPG, CARD11, CASP2, CASP3, CAV1, CCND1, CD24, CD82, CDC73, CDH16, CLDN7, CNN2, COX5A, CP, CPQ, CRABP1, CRADD, CRYAB, CSMD3, CTSB, CTSD, CUL7, DAPK1, DNHD1, EDNRB,
EEF2, ELAVL2, ELF3, ELOC, ENPEP, EPAS1, ERBB2, ERBB4, ERCC6L, FAAH2, FAM111B, FLCN, FLT1, FMN2, FOLH1, FOXI1, FPGT, FUT4, GGT1, GJB1, GRB7, GSTM1, GSTP1, GSTT1, HARS1,
HES4, HIF1A, HNF1A, HNF1B, HOXA9, HSPA9, HSPB1, HSPD1, IFNA2, IL13, IL4R, IL6, IL6R, INPP4B, ITGAV, KCNMA1, KDM5C, KEAP1, KIT, KLK2, KLK3, KRT32, KRT7, KRT8, L1CAM,
LAMP1, LDHB, LEP, LGALS3, LMAN2L, LRP1B, LRRK2, M6PR, MET, MITF, MLLT10, MSGN1, MST1R, MTOR, MUC4, NAPSA, NAV3, NDRG1, NF2, NLRP12, NPEPPS, NR3C1, OGG1, OR4C13, PAK1,
PBRM1, PDCD1LG2, PDHB, PDXDC1, PEBP1, PGK1, PIDD1, PIK3CA, PLAG1, PNKD, POMC, PRAME, PRCC, PROS1, PSAT1, PTEN, PTGS2, PVALB, RELA, RNF139, RPL14, RYR1, S100A1, SCARB1, SCHIP1,
SDC1, SDHB, SETD2, SF3B1, SFRP2, SHANK1, SLC26A4, SLC2A1, SLC49A4, SLC4A1, SLC5A3, SMUG1, SOD2, SPTBN4, SYNE2, TAGLN2, TET2, TFE3, TGM2, TNFSF10, TP53, TSC1, TWIST1, UNC5C, VHL,
VMO1, YIPF3, ZNF536, ZNF765, ZNF804A

Gene list: Chromophobe Renal Cell Carcinoma
Link: https://www.disgenet.org/browser/0/1/0/C1266042
